# KLF12 (KLF transcription factor 12)

Organism: Homo sapiens
Source: ChEA3 tissue library, cervix
Content: genes co-expressed with the factor in samples of this tissue

Co-expressed genes (300):
CFH LEPR CCNG1 PJA2 CLCN3 SH3D19 MKX FNBP1L SESN3 SLC30A9 FIG4 SPOCK3 GNAI1 OSBPL1A ITGB1 ANKIB1 RCBTB1 SESTD1 ZMYND11 NFIX SGCE TCAF1 SEMA3C LOX SEC24D
RAP2A ZC3H7A PRKAR1A SCARB2 OXR1 GAB1 SLC2A12 PKIA SPOCK1 MIMS2 PRKG2 SMAD4 CALD1 PABPC4L KCNT2 FAM114A1 CDK19 USO1 TCF12 RPS6KA2 PALLD GOPC CAMLG SCRN3 TMEM248
PTPN13 KLHL4 STRADB UBE2H ADH5 CLIC4 BMPR2 POLR2M LCA5 CTTNBP2 UBE2E3 GRIA1 DNAI3 DPYSL3 TMEM263 PRTFDC1 KDSR RECK DGKI BBS7 PCDHB10 MMUT CAMK2D GPX8 RBFOX2
DESI2 SEPTIN11 CSDE1 ETV1 CALU EPS8 PDGFC SYT1 UACA ZC2HC1A ADAM12 BEND6 COG6 SPATA18 KHDRBS3 POLR3GL MIB1 C6orf89 LRRCC1 TOP2B PTGR3 SHISA3 BACE1 ZC4H2 VAMP4
PCYOX1 MAP1B TMSB15A TXNDC16 ZBTB38 CCNY WDFY1 PCDHGB3 DIXDC1 TMEM117 ASTN1 JHY TNFSF4 RAI14 BFSP1 HPF1 PLCXD3 ADGRL4 CUL4B TMEM237 DZIP1 DSTN ATP6V1G1P7 HTRA1 TRPA1
RHOBTB3 ANKRD50 CORO2B AIDA SPMAP2L GPRASP2 SRPX2 RTN4 GBE1 ZNF184 HDLBP FIBIN IL33 LRRC17 ODAD2 CSRNP3 PGRMC1 PRSS35 FAT4 METTL9 TMEM184C CILK1 MOXD1 ANGPT1 SLC25A46
MFAP2 DKK3 UBLCP1 PRRC1 DHX40 FEZ2 ADAM9 CYP39A1 STMN2 PTGFR CHRM2 MARCKS KCNS3 CDH13 ARB2A SMARCA1 RSPO2 PCDHGA11 MSRB3 HS2ST1 CUL3 MITF AHCYL2 ZNF804A AC009237.11
GNA14 GREM1 COL21A1 RAB23 CROT PTN PRR16 CTHRC1 ADCY8 PCDHGA7 SRPX CACNA2D1 KRTAP1-5 C12orf75 TMEM200A PRUNE2 VIM SEPTIN2 APPL2 RXFP1 PIP4K2A NKX6-1 TPM4 TMEM35A CEP170
CASP12 TENM4 OSBPL8 C5orf24 CMPK1 TPST1 LHFPL3 MFAP4 CYP3A7 EIF4EBP2 FAM8A1 NEFM KIF3C FBXL3 NECAB1 HS3ST3A1 GNG12 SNX30 SNX7 RP11-578O24.2 FAP SFRP1 GPR161 CCL11 DPP4
FKBP9 NAP1L3 SGIP1 PCDHGB4 C4orf46 DOK5 WDR26 GDI2 CLDN11 RNF11 C1orf21 CTD-2027I19.2 ADD1 CSNK1G3 ARHGAP42 C8orf88 MYO1D NR0B1 RCAN2 MGP SEC63 TRPC1 MAP4K5 RAB9B GNG11
DACT1 SUCLG2 IDH1 ROBO2 PKD2 PCDHGA12 ADD3 TMEM215 CATSPERT BTBD8 CDO1 NXPH2 KIF26B ZBTB41 AGTR1 CCDC178 CHRM4 GULP1 FNDC4 MTCL3 ASAH2 AC008914.1 TCEAL5 ZNF532 REXO2
TWSG1 CTSK SMARCE1 LUM CDC50A GOLIM4 MYZAP RALBP1 PCDHB7 CNRIP1 AK3 FBXO32 CCNI MSANTD3-TMEFF1 PTGES3P1 PCDHGB2 TMEFF1 ARHGAP24 ZMAT4 KATNAL1 NLGN1 MRFAP1L1 PDLIM5 MYOC HSPB2
